Organism: Homo sapiens
Source: Harmonizome dataset GO Molecular Function Annotations 2025
Set type: molecular function
Association: gene-molecular function associations from curated gene annotations
Measurement: association by literature curation

Genes (22):
B4GALT4, B3GNT6, B4GALT1, UGT8, B4GALT7, B3GALT5, QTGAL, B3GNT4, B3GNT3, B3GALT4, B3GNT8, B3GNT7, B3GNT2, B3GALNT1, B3GNT5, B3GALT1, B3GALT6, A4GALT, B3GALT2, A3GALT2, B4GALT6, B4GALT5

Gene list: UDP-galactosyltransferase activity
Catalysis of the transfer of a galactose group from UDP-galactose to an acceptor molecule. (Gene Ontology, GO_0035250)
Link: http://amigo.geneontology.org/amigo/term/GO:0035250
